# sulfonylurea receptor activity

Organism: Xenopus tropicalis
Source: Gene Ontology annotations
Aspect: molecular function
Evidence codes: IEA electronic annotation

Combining with sulfonylurea, and transmitting the signal from one side of the membrane to the other to initiate a change in cell activity.

Genes annotated directly (2):
- abcc8 (ATP binding cassette subfamily C member 8): enables, IEA
- abcc9 (ATP binding cassette subfamily C member 9): enables, IEA

Identifier: GO:0008281
Synonyms: sulphonylurea receptor activity
Parent terms: is a transmembrane signaling receptor activity
